cerebellar Purkinje cell layer morphogenesis
Danio rerio, ZFIN single-gene phenotypes, by affected structure or process

The process in which the anatomical structure of the cerebellar Purkinje cell layer is generated and organized. The Purkinje cell layer lies just underneath the molecular layer of the cerebellar cortex. It contains the neuronal cell bodies of the Purkinje cells that are arranged side by side in a single layer. Candelabrum interneurons are vertically oriented between the Purkinje cells. Purkinje neurons are inhibitory and provide the output of the cerebellar cortex through axons that project into the white matter. Extensive dendritic trees from the Purkinje cells extend upward in a single plane into the molecular layer where they synapse with parallel fibers of granule cells.

Identifier: GO:0021692
Parent terms: is a anatomical structure morphogenesis; part of cerebellar Purkinje cell layer development; part of cerebellar cortex morphogenesis
Child terms with annotated genes: cerebellar Purkinje cell layer structural organization (3); cerebellar Purkinje cell layer formation (3)
Aspect: biological process

Genes whose perturbation gives this phenotype (3):
- dab1a (DAB adaptor protein 1a): (decreased occurrence) dab1a<ic3031/ic3031> (AB) ZDB-PUB-190724-9
- reln (reelin): (decreased occurrence) reln<ic3032/ic3032> (AB) ZDB-PUB-190724-9; (decreased occurrence) reln<nub23/nub23> (AB) ZDB-PUB-190724-9
- vldlr (very low density lipoprotein receptor): (decreased occurrence) vldlr<ic3030/ic3030> (AB) ZDB-PUB-190724-9

Further genes annotated to more specific terms (6):
klf8, rbm7, arl13b, atxn7, exosc3, exosc8
